GO term: substance K receptor binding
Species: Rattus norvegicus
Database: Gene Ontology annotations
Description: Binding to a substance K receptor.
Identifier: GO:0031837
Synonyms: neurokinin-A receptor binding
Parent terms: is a neurokinin receptor binding
Aspect: molecular function
Evidence codes: ISO sequence orthology

Genes annotated directly (3):
- Tac1 (tachykinin, precursor 1): enables, ISO
- Tac4 (tachykinin precursor 4): enables, ISO
- Tac3 (tachykinin precursor 3): enables, ISO
